# regulation of synapse pruning

Organism: Canis lupus familiaris
Source: Gene Ontology annotations
Aspect: biological process
Evidence codes: IEA electronic annotation

Any process that modulates the frequency, rate or extent of synapse pruning.

Genes annotated directly: involved in, IEA (6):
- ADGRB3 (adhesion G protein-coupled receptor B3)
- C1QL1 (complement C1q like 1)
- ITGB1 (integrin subunit beta 1)
- NGEF (neuronal guanine nucleotide exchange factor)
- PLXNC1 (plexin C1)
- SARM1 (sterile alpha and TIR motif containing 1)

Further genes annotated to more specific terms (1):
KCNK13

Identifier: GO:1905806
Synonyms: regulation of synapse clearance; regulation of synapse disassembly; regulation of synapse elimination; regulation of synapse removal
Parent terms: is a regulation of synapse organization
Regulates: regulates synapse pruning
Child terms with annotated genes: regulation of excitatory synapse pruning (1)
